# USP38

Organism: Homo sapiens
Source: miEAA, miRTarBase mature

microRNAs (24):
- hsa-let-7a-5p
- hsa-let-7b-5p
- hsa-let-7c-5p
- hsa-let-7d-5p
- hsa-let-7e-5p
- hsa-let-7f-5p
- hsa-let-7g-5p
- hsa-let-7i-5p
- hsa-miR-124-3p
- hsa-miR-148a-3p
- hsa-miR-17-5p
- hsa-miR-3658
- hsa-miR-376a-2-5p
- hsa-miR-3927-3p
- hsa-miR-4458
- hsa-miR-4500
- hsa-miR-4694-3p
- hsa-miR-548e-5p
- hsa-miR-5581-3p
- hsa-miR-587
- hsa-miR-590-3p
- hsa-miR-6831-5p
- hsa-miR-7856-5p
- hsa-miR-98-5p
